Organism: Arabidopsis thaliana
Source: Gene Ontology annotations
Aspect: biological process
Evidence codes: IEA electronic annotation

Genes annotated directly (1):
- ALATS (Alanyl-tRNA synthetase): involved in, IEA

GO term: mitochondrial alanyl-tRNA aminoacylation
The process of coupling alanine to alanyl-tRNA in a mitochondrion, catalyzed by alanyl-tRNA synthetase. In tRNA aminoacylation, the amino acid is first activated by linkage to AMP and then transferred to either the 2'- or the 3'-hydroxyl group of the 3'-adenosine residue of the tRNA.
Identifier: GO:0070143
Parent terms: is a alanyl-tRNA aminoacylation; is a tRNA aminoacylation for mitochondrial protein translation
